# regulation of mitochondrial mRNA stability (GO:0044528)

Organism: Homo sapiens
Source: miEAA, GO Annotations indirect mature

microRNAs (167):
hsa-let-7a-5p, hsa-let-7b-5p, hsa-let-7c-5p, hsa-let-7d-5p, hsa-let-7e-5p, hsa-let-7f-5p, hsa-let-7g-5p, hsa-let-7i-5p, hsa-miR-1-3p, hsa-miR-106a-5p, hsa-miR-1247-3p, hsa-miR-1285-3p, hsa-miR-129-5p, hsa-miR-1297, hsa-miR-134-3p, hsa-miR-1343-5p, hsa-miR-153-5p, hsa-miR-155-5p, hsa-miR-15b-5p, hsa-miR-16-5p, hsa-miR-185-5p, hsa-miR-190a-3p, hsa-miR-191-3p, hsa-miR-196b-5p, hsa-miR-1976,
hsa-miR-202-3p, hsa-miR-214-5p, hsa-miR-23a-3p, hsa-miR-24-3p, hsa-miR-26a-5p, hsa-miR-26b-5p, hsa-miR-3129-3p, hsa-miR-3141, hsa-miR-3150a-3p, hsa-miR-3150b-3p, hsa-miR-3151-5p, hsa-miR-3152-5p, hsa-miR-3163, hsa-miR-3175, hsa-miR-3187-5p, hsa-miR-3190-5p, hsa-miR-3194-3p, hsa-miR-329-3p, hsa-miR-331-3p, hsa-miR-33a-3p, hsa-miR-3529-5p, hsa-miR-362-3p, hsa-miR-3667-3p, hsa-miR-3672, hsa-miR-369-3p,
hsa-miR-374a-5p, hsa-miR-374b-5p, hsa-miR-379-5p, hsa-miR-383-3p, hsa-miR-3926, hsa-miR-3927-3p, hsa-miR-3929, hsa-miR-3941, hsa-miR-3942-3p, hsa-miR-409-3p, hsa-miR-4252, hsa-miR-4257, hsa-miR-4279, hsa-miR-4284, hsa-miR-431-5p, hsa-miR-4433a-3p, hsa-miR-4447, hsa-miR-4451, hsa-miR-4458, hsa-miR-4465, hsa-miR-4472, hsa-miR-4478, hsa-miR-4500, hsa-miR-4524a-3p, hsa-miR-4704-5p,
hsa-miR-4722-3p, hsa-miR-4736, hsa-miR-4774-3p, hsa-miR-4784, hsa-miR-4789-3p, hsa-miR-4789-5p, hsa-miR-4797-5p, hsa-miR-483-3p, hsa-miR-484, hsa-miR-485-5p, hsa-miR-491-5p, hsa-miR-493-5p, hsa-miR-499a-3p, hsa-miR-499b-3p, hsa-miR-5007-5p, hsa-miR-5011-5p, hsa-miR-5189-5p, hsa-miR-548a-5p, hsa-miR-548ab, hsa-miR-548ad-5p, hsa-miR-548ae-5p, hsa-miR-548ak, hsa-miR-548am-5p, hsa-miR-548ap-5p, hsa-miR-548aq-5p,
hsa-miR-548ar-5p, hsa-miR-548as-5p, hsa-miR-548au-5p, hsa-miR-548av-5p, hsa-miR-548ay-5p, hsa-miR-548b-5p, hsa-miR-548bb-5p, hsa-miR-548c-5p, hsa-miR-548d-5p, hsa-miR-548h-5p, hsa-miR-548i, hsa-miR-548j-5p, hsa-miR-548k, hsa-miR-548l, hsa-miR-548n, hsa-miR-548o-5p, hsa-miR-548s, hsa-miR-548w, hsa-miR-548y, hsa-miR-5580-3p, hsa-miR-5583-5p, hsa-miR-559, hsa-miR-5591-3p, hsa-miR-5691, hsa-miR-5692b,
hsa-miR-5692c, hsa-miR-603, hsa-miR-612, hsa-miR-646, hsa-miR-6512-3p, hsa-miR-6513-3p, hsa-miR-6514-3p, hsa-miR-657, hsa-miR-661, hsa-miR-6720-5p, hsa-miR-6727-3p, hsa-miR-6731-5p, hsa-miR-6734-3p, hsa-miR-6742-5p, hsa-miR-6747-3p, hsa-miR-6763-5p, hsa-miR-6778-3p, hsa-miR-6793-3p, hsa-miR-6796-5p, hsa-miR-6805-3p, hsa-miR-6811-3p, hsa-miR-6820-5p, hsa-miR-6825-5p, hsa-miR-6831-5p, hsa-miR-6847-3p,
hsa-miR-6847-5p, hsa-miR-6849-3p, hsa-miR-6860, hsa-miR-6864-3p, hsa-miR-6884-5p, hsa-miR-766-3p, hsa-miR-7977, hsa-miR-8054, hsa-miR-8055, hsa-miR-8062, hsa-miR-8085, hsa-miR-8485, hsa-miR-877-3p, hsa-miR-924, hsa-miR-939-3p, hsa-miR-939-5p, hsa-miR-98-5p
